Organism: Rattus norvegicus
Source: Gene Ontology annotations
Aspect: molecular function
Evidence codes: IDA direct assay

Genes annotated directly (1):
- Cyp1a1 (cytochrome P450, family 1, subfamily a, polypeptide 1): enables, IDA PMID:12054491

Further genes annotated to more specific terms (6):
- Cyb5b (cytochrome b5 type B)
- Cyc1 (cytochrome c-1)
- mt-Cytb (cytochrome b, mitochondrial)
- Nqo2 (N-ribosyldihydronicotinamide:quinone dehydrogenase 2)
- Uqcrfs1 (ubiquinol-cytochrome c reductase, Rieske iron-sulfur polypeptide 1)
- Uqcrh (ubiquinol-cytochrome c reductase hinge protein)

GO term: oxidoreductase activity, acting on diphenols and related substances as donors
Catalysis of an oxidation-reduction (redox) reaction in which a diphenol or related substance acts as a hydrogen or electron donor and reduces a hydrogen or electron acceptor.
Identifier: GO:0016679
Parent terms: is a oxidoreductase activity
Child terms with annotated genes: dihydronicotinamide riboside quinone reductase activity (1); quinol-cytochrome-c reductase activity (5)
